# Immune_Kong10_19genes_ImmPort_TNFFamilyMemberReceptors

Organism: Homo sapiens
Source: GeneSigDB
Tissue: Immune
Study organism: Human
Platform: N/A
Source paper: PMID 20460173, ImmPortTNFFamilyMemberReceptors1

ImmPort genelist of cytokine receptors: TNF Family Member Receptors 40504

Genes (19):
TNFRSF8, TNFRSF10C, TNFRSF1A, TNFRSF17, TNFRSF21, TNFRSF13B, TNFRSF18, TNFRSF11A, TNFRSF25, TNFRSF13C, TNFRSF19, TNFRSF10B, TNFRSF14, TNFRSF4, TNFRSF6B, TNFRSF10D, TNFRSF9, TNFRSF12A, TNFRSF1B
